MP_ABNORMAL_OLFACTORY_EPITHELIUM_MORPHOLOGY
Mus musculus, MSigDB 2026.2.Mm, Mammalian Phenotype Ontology

any structural anomaly of the epithelial cells that line the interior of the nose

Exact source: MP:0008789

Members (49):
Npy2r, Pou2af2, Fancl, Atf5, Itgb4, Gsx2, Bbs1, Insm1, Npy1r, Fst, Bbs2, Dlx5, Cetn2, E2f4, Npc1, Zeb1, Gli3, H2bc21, Aqp3, Bbs4, Otx2, Trp63, Ttc8, Ascl1, Pax6,
Cnga2, Fezf1, Casp9, Chd7, Six1, Gdf11, Carns1, Cckar, Lgals1, B3gnt2, Casp3, Mkks, Wdr11, Marveld2, Nxnl2, Cep290, Gsc, Zfp423, Or2b4, Ebf2, Gfy, Chl1, Foxg1, Hesx1
